Hyperemia
Homo sapiens, Enrichr library DisGeNET

Set type: genes associated with a disease
Resource: https://www.disgenet.org

Genes (27):
- ADA (adenosine deaminase)
- ADCYAP1 (adenylate cyclase activating polypeptide 1)
- ADIPOQ (adiponectin, C1Q and collagen domain containing)
- ADRB1 (adrenoceptor beta 1)
- AGT (angiotensinogen)
- AMPD1 (adenosine monophosphate deaminase 1)
- APOE (apolipoprotein E)
- BDKRB2 (bradykinin receptor B2)
- CAT (catalase)
- CD59 (CD59 molecule (CD59 blood group))
- ESR1 (estrogen receptor 1)
- EXTL3 (exostosin like glycosyltransferase 3)
- HGF (hepatocyte growth factor)
- HNF1A (HNF1 homeobox A)
- HRH1 (histamine receptor H1)
- HRH2 (histamine receptor H2)
- IL1B (interleukin 1 beta)
- KNG1 (kininogen 1)
- LIPC (lipase C, hepatic type)
- NOS2 (nitric oxide synthase 2)
- NOS3 (nitric oxide synthase 3)
- P2RY12 (purinergic receptor P2Y12)
- PTGS2 (prostaglandin-endoperoxide synthase 2)
- PTH (parathyroid hormone)
- SERPINE1 (serpin family E member 1)
- SLC17A5 (solute carrier family 17 member 5)
- TAC1 (tachykinin precursor 1)
